Regulator (lncRNA or gene): LINC00941 (long independently transcribed non-coding RNA 941)
Species: Homo sapiens
Database: LncTarD

Positively regulated targets (1):
- SNAI1 (snail family transcriptional repressor 1): Hepatocellular carcinoma, ceRNA(miR-34a), epithelial to mesenchymal transition(+);WNT/beta-catenin signaling pathway(+); PMID 28947421

Targets, other relation (1):
- ANXA2 (annexin A2): Hepatocellular carcinoma, interact with protein, epithelial to mesenchymal transition(+); PMID 28947421
